Organism: Homo sapiens
Source: Enrichr library ARCHS4 Cell-lines
Set type: genes most highly and specifically expressed in a cell line or tissue across uniformly processed public RNA-seq samples
Resource: http://amp.pharm.mssm.edu/archs4

Genes (2392):
TCHH, ANTXR1, ENHO, ARID1A, SEMA3D, AXL, H2AJ, H1-0, GBP1, NEK2P2, RPL37P6, KCNS1, ENO1P2, KIFC3, COL15A1, RAB33A, ZFHX2, CES5AP1, NTN3, NFKB2, BMP4, VSTM1, ZIC1, PYCR3, ENO1P1,
BIN1, HMGN2P17, NACA3P, ST6GALNAC3, TMA16P2, KCNN4, RPL23AP85, MLLT1, IRF9, ISLR2, DNAJA1P2, SSH2, ISLR, POM121B, ACTG1, DAB2, PTPRS, P4HTM, MTCO1P14, HTR7, TTC29, SLC22A17, PIMREG, HSPE1P5, FNDC1,
ZFP37, STK24P1, PCDHGA9, LAGE3, PFN1P1, CPT1C, LOX, MTATP6P2, CAVIN4, RPL7P15, ARRB2, CFAP144, PNLIPRP3, RPSAP41, FCN2, LOXL1, DYNC2I2, SUPT6H, PHEX, ABCG4, LDHAP5, HDAC9, CTU1, AMDHD2, TMSB15B,
TMED9, PARP4P2, RBMX2P2, ETNK2, DCHS2, GCSHP3, TMED10P1, MARCHF4, KIAA0408, COX5BP7, BFSP1, CDH3, DAG1, PRKCE, CD70, ZNF849P, STOML2, ARL10, CLDN2, PCNX1, SIRPG, SDF4, YBX2, COMMD1, GPR158,
ANXA5, RHOC, NXPH2, UBE2E2, PNMA1, RPS15, GPX8, SLC7A5P1, PPFIA3, HSP90AA4P, REC8, ZEB1, HORMAD1, ISYNA1, NRG1, TLN1, PRICKLE2, PRRX1, CTRB2, DPYSL2, ADAMTS15, PALM2AKAP2, DUX4L26, LGI2, GLI3,
SLC52A2, CEND1, FAM218A, NYAP1, HGFAC, UMODL1, BTF3P13, CILP2, OR7E104P, TWIST2, FBXO46, COL5A2, TMEM121, GPR19, IGLL3P, UBASH3B, SBNO2, PAPPA2, TRPC3, ENSAP1, TUSC1, SHISA4, CRIP2, SP9, HOMER3,
BEGAIN, ZNF890P, LAPTM4BP1, TRIM62, HSPB1P1, ZDHHC4P1, TMEM187, MEI4, FOXD1, PLEC, HSP90AA6P, CPTP, PTRH1, OLFM2, FAM89B, SORCS2, NANOS3, SLC22A1, ATP2B2, JUNB, ZDHHC8BP, AFAP1L1, PLPP2, SAMD14, MICOS10,
SLC8A1, PDE1C, SEMA3F, B4GALT1, TMSB10, ADAM9, SLFN12, MGAT1, SAMD11, AARD, NPR3, ZDHHC19, ZNRF2P1, TDRP, SLC19A3, ZNF658B, RPL5P8, HMX2, EIF4EBP3, SPON2, HSPE1P3, LAMC1, CGAS, EPHB2, PCDHB4,
MTMR11, PADI2, TICAM1, MDK, GALNT16, IL11RA, ARHGAP24, SFRP2, CAPG, RAD21, CA9, DDR2, DOHH, HOXB4, WDR81, ARL2BPP2, FOXD3, LAYN, CLUH, NHS, PPP1R13L, SAMM50P1, OSR1, OXTR, ZNF135,
WHRN, TFPI2, LOXL2, ID4, TMX2-CTNND1, C1QL4, NBPF4, TRAM2, B3GALT5, CD24P4, PLK2, DRD4, HTR3D, ADORA2B, P3H3, ENPP2, EVA1A, NAT14, HLX, CHODL, STAT1, UCHL1, GLIS3, APMAP, ADAMTS14,
GRK6P1, MUC6, TVP23BP1, MICALL1, PSME2, DACT1, NT5E, SLC4A3, RAB36, DDN, NPIPB7, SLC16A2, MRPL41, PRR7, CD109, ROBO1, MLLT6, ITGBL1, PSIP1, PRKDC, TEF, PTPRH, KCNJ12, ELAVL3, GAPDHP64,
ATP5F1EP2, LDOC1, SLC12A8, RPS4XP14, RNASE10, RNF182, NECTIN3, PHB1P20, RPL36A-HNRNPH2, SNAI2, DNAI1, AK4P2, SBSN, LGMNP1, CXCL1, TP53I13, SHISA2, NECAB2, DLL3, NMNAT2, PRLR, RTL9, PLEKHG5, BDNF, CEBPD,
ALAS1, TRIM14, HACD1, NAMPTP1, CDC42EP3, NTN5, PUDPP2, MAGEB17, SH2D5, NECAB1, RGS5, STMN3, TBXA2R, PRR35, ARPC5, SH3PXD2B, HMGB1P18, SYT1, RTEL1-TNFRSF6B, ATOH8, NF2, KCNS2, LHX9, MCUB, PAFAH1B3,
IFIT2, SLC12A9, CHD3, CD177, APOLD1, ZNF732, CATSPERQ, HRCT1, MYPN, MYDGF, UBBP2, B3GALT4, ERCC1, PEBP4, NPAS3, HPDL, CD7, TNK2, APBB1IP, PODXL, SSU72, RPL7P1, ST6GALNAC5, SIX5, FMNL3,
RPL7P61, MZT2B, NAP1L1P1, TYSND1, SOX8, PRRX2, BAG3, ZNF229, HECW2, NUMBL, UBE2QL1, DDX60L, PTMA, MEGF6, NRBP2, KIAA1671, C1QTNF1, GLS, RPS9P1, MT2A, FAM3A, ELOA3P, PEG10, GRPR, ST6GALNAC4,
STARD13, BNC2, ARHGEF10, HAND2, CPA3, CNTFR, PLD2, SACK1D, COX7A1, WNK3, IGFBP2, AKAP3, MYL9, PRPS1, CFAP47, PRAMEF2, C1orf216, DUSP7, RPL35P1, MSLN, DACH1, CAV2, SNRNP70, CCN3, EGLN2,
BATF3, UQCRHP2, KRT9, GPAA1, NUDT11, ST8SIA2, PCDHGA6, RAB32, MED22, LRRC47, KCNV2, REEP4, CDCA2, USP32P3, UBE2V1P1, FAT4, GUSBP6, HAS3, AK2P2, RPP25L, DOC2A, CBLN3, OLFML2A, UBE2R2, ITGA10,
LDLRAD3, MECP2, EFHD2, SCAMP5, HMGB1P20, ENPP4, IL13RA2, LRP1, EPG5, TRADD, ZNFX1, SRP9P1, MANBAL, ABCA1, HOXC8, HMGB3P22, MAP3K6, DYRK1B, MMP14, FREM3, CNTNAP3, CORO6, NMD3P1, RPL8, DPH3P1,
P2RX6, PGF, RGMB, SCGB2A2, TBX15, DRP2, ANXA1, CCNA1, RPSAP5, TP53TG5, ASXL1, FJX1, PAX6, CCDC61, FGF1, ABHD16B, CYCSP39, SLC12A5, ZFP3, JPH2, POLR1E, DHRS4L1, H2BW2, ZNF98, SLC25A35,
EOMES, CALM3, KLHDC7B, ARHGEF25, HNRNPA3P5, PABPC4L, PPP1R18, BAHCC1, RPS17P5, EHD3, BDP1P, CMTM1, OR7E4P, ZFP2, REEP2, DNAJA1P3, CA11, OASL, FTH1P7, HMGB1P9, ZNF177, YRDCP2, DOT1L, LYST, TBC1D2,
AZU1, HMGN2P4, GOT2P3, CNKSR2, SELENOM, ADORA2A, ADAM22, ARSI, FKBP10, CD274, PBX2P1, GEMIN2P2, BMP3, AGGF1P1, SLC6A15, CDKN2B, COL12A1, CBX7, ENTPD2, HOXB5, ZNF492, FBLN2, DNAAF19, SFTPC, MC1R,
PLEKHG4, NPAS4, APLN, FXYD1, APP, TEDC1, H2BC19P, FAM110A, TNFSF12, PLBD1, MARK2P9, PGAM1P7, DCTPP1, CACNA1G, RAB39B, NRSN2, SLC47A1, ATP8B3, EPHA2, SH3TC2, PCBP4, HNRNPA0, PAX8, HS6ST1P1, ATP5MGP2,
FRMPD4, TGFBI, PTK7, TRIO, S1PR1, THSD1, HOXC12, FAM20C, RPSAP44, KCNQ5, TRIM9, CD40, SPARC, HEXB, SACS, PSMA7, RRBP1, DSTN, TFAP2A, ATP6V1G2, CROCCP1, HPSE, PHLDB2, ZSCAN18, PAQR9,
ZNF415, FGF12, KIF7, AK5, DYNC1H1, ATP6V0A4, GALNT2, CYCSP45, MXRA5Y, RRAGA, UQCRFS1P1, UBE2H, MAGED4B, PADI1, DUSP4, RPL13AP3, MTND2P9, STX8P1, TRABD2A, SLC25A32, PTGER1, SETBP1, CYP27B1, SLC39A12, SNRPFP1,
STIMATE-MUSTN1, FXYD7, ZNF827, AK3P5, LHFPL6, SERPINH1P1, LDHAP7, CALHM2, RGS3, OLFM1, ADORA1, UBE2M, NEIL2, SHISA7, TAP1, RBM17P1, MUC1, HAUS6P3, LGALS1, DUSP23, GGACT, MTX1LP, BMP7, IRF2BP1, IFNE,
FBXO43, SOWAHD, DTX3, PIK3R3, IRX3, HERC5, RPL32P33, RNASEK, RBAK-RBAKDN, ZC4H2, CAPN2, SCAND1, GOT2P2, KRT80, HS6ST3, RFX8, RELB, PLAC8, DCLK1, CNTLN, ACTN1, CSF1, PKD1P1, PLAC8L1, RIMS2,
ATRNL1, KIAA0319, CDH10, FAM81A, MT-ND3, U2AF2, RAPH1, SYNPO, CBR3, PHC2, KANK1, GOLGA8G, IGSF9B, CLMP, LRRC32, ERBIN, TGFB1I1, SNRPEP2, DPF3, PCDHGC4, KIFC2, IFIH1, BICC1, CAPSL, THBS2,
PEDS1-UBE2V1, DNAJB6, MDFIC, OR4N2, ZNF496, ROBO4, GPC2, LRRC37A7P, RPL35P5, MYBL2, CSMD2, MN1, OPRL1, RCN1P2, LHX2, GUSBP5, CCDC190, SP110, RGS9BP, S100A8, PLCB4, RGPD2, BCL3, ITGB1, C2CD4C,
SIX1, CAVIN3, CNN3, TMEM240, AHRR, VGLL3, HES7, MXD3, RBFOX2, SLITRK5, PLAA, AP1S1, PTX4, ZNF354C, ERVFRD-3, CNTROB, DPF1, WASHC2FP, LIME1, TGFBR3L, ZFP28, LMNB2, FNDC11, PGRMC2, PLXNA4,
AURKAP1, SCG2, SSBP4, PID1, OGFR, RAB39A, CTXN1, CIART, ACTG1P2, ZNF491, NDNF, SMIM45, STK4, FAM86B2, GAPDHP68, EIF4EP2, HMGB2P1, ABHD8, DVL2, NOTCH3, CSPG4, ADAMTS6, PRELID3BP7, CLIP3, MAGEA3,
TNC, PLEKHA4, CROCC2, PNPLA6, CBLN2, GSTA2, NBPF21P, DNASE2, POP1, GRHPR, STX11, FXYD5, MST1R, HMGN2P8, PLOD1, PLD3, CALR, RANP6, COL3A1, EDNRB, TAX1BP3, KRTAP4-16, CXCL5, TLE2, ZIC2,
DDAH2, CFAP61, ADAMTS16, CYP2D8P, CCDC110, MCIDAS, IL7, ACTBP9, PML, MAP2K3, DCLK2, CCN1, CCDC177, UGCG, MAPK8IP1, NFIX, RAB2A, CCK, SHC1, TMEM158, ADAM19, PBXIP1, ACTN4P2, FGF5, DPY19L2P1,
SYNGR3, SLIT2, ACTG1P11, ASPHD2, SUMO1P3, ANXA2P1, MEIS3, DMRTC2, PARP1P1, ZSWIM4, FCMR, CFAP77, ZNF287, ROM1, PRB4, GPR39, KIAA1755, OR7E121P, GPR162, FIBCD1, LTBP2, ICAM5, STX1B, THEMIS2, DOCK5,
SPAAR, GFPT2, PALD1, NPTXR, CTAGE11P, RAMP3, UQCC5, FZR1, FNDC10, HERC4, B4GALNT1, TMEM178B, SPATA25, CRISPLD1, NAP1L1P3, UBE2C, PSG7, CAMTA1, TUBB4A, DNAJB5, IFITM10, PLCD1, ANKRD9, SLC4A11, SIPA1,
MT-ATP6, CAVIN1, ODAD4, PBX4, COLQ, GATA3, GBA1, IRF7, TBC1D25, TICAM2, DPYD, CYP27C1, BGN, CHI3L1, BRSK2, IQSEC2, TRPS1, SRPX, MRM3, ALPL, CCDC188, PKMP2, ALPK2, SIGMAR1, C1QL1,
SPAG4, ZNF502, MATN4, NETO2, MRPL9P1, GRID2, FRMD6, SYN1, RAB34, NAA38, PPP1R3C, SOX3, BCAR1, RTN4RL1, UBL3, RADIL, RAPGEFL1, PXDN, PCSK1N, GLYATL1, SORBS3, FSTL1, HTR2A, DBN1, LAPTM4A,
MAPK6P4, CCDC184, RAB13, THBS1, ARHGEF2, TAFA3, PCDH18, NPIPA8, SDC4, FCHO1, AP2M1, PRR19, HS3ST4, EIF4A1P4, DLX4, ANKRD34A, CFAP184, ADGRB2, CDH24, IGFL3, MSRA, ANXA2R, MGAT5B, COL4A1, INSYN2B,
ACTN4, PROB1, MAP3K14, EPHA5, FAM216B, ZNF865, TMEM74, RECK, ARHGAP45, FAM53A, SLC26A10P, SPAG8, EFEMP2, MOK, SPEG, KLF4, PSG4, ATP5F1D, MAP4, CDC42P3, RAB3B, HOXB13, SLC45A1, BECN2, PRNP,
ZNF579, ARHGAP39, ITGB4, GXYLT2, WDR45BP1, ASPHD1, CDC20P1, SEPHS1P6, NQO1, NPFF, TRO, MAMLD1, SERPINB3, GATA6, TAF15, LRFN3, S100A3, SLC25A5, RECQL4, SUCLA2P1, SQSTM1, DRC10, ZBTB47, PLEKHF1, CTSF,
TRAM1L1, DDX60, APOL6, SMKR1, GPR156, EXOSC4, CACNG4, ANPEP, RPL29P19, RRS1, TIPARP, P4HA3, ITM2A, BDKRB1, SLC26A7, INAFM1, SEPTIN7P7, OAS2, IL37, COTL1, CHST3, DPYSL4, KIF4B, SMIM3, PDE4A,
CDC37P1, SPRED3, SAP30, B3GNT9, NSRP1P1, IGFBP5, TBC1D3D, MSC, ERF, HSD17B3, PFKP, CXCL10, LRRC74BNL, CDC25B, CALML6, RPL37P1, PLAGL1, MMP2, GAPDHP1, TSPO, TSPAN4, LTBP4, TRBV12-4, SHOX2, SIK1,
NFYAP1, RPL29P2, RASD2, PLD4, JAM2, POPDC1, ARL4C, ALCAM, PFN1, HOXC9, MAP2K7, NR3C1, EPSTI1, SLC25A29, APBB3, VCP, YAP1P1, ZNF257, MMP1, SUN2, PSME2P2, SFPQP1, NIBAN2, HLA-DOB, HRNR,
COL5A1, SFRP1, CCNE1, MXRA5, NFKBIZ, RTP4, PPP1R16A, TIMP2, SH3RF3, ATOSB, POU2F2, CLCA2, SNX12, ZNF385D, BOC, RTBDN, METTL15P1, EIF4EBP1, VEGFC, PLOD3, MATN2, ID2, PSMB9, DUSP14, EIF2AK2,
TMA16P1, RNF145, NRG3, SEPTIN5, P3H4, MEX3A, GABBR2, SERPINH1, PDCD1LG2, EFNB2, APLP1, AP2A1, FOXE1, CERS1, KLHL38, NOVA2, PLEKHS1, MED25, SEC14L1, FAAP20, INSYN2A, ADHFE1, GAPDHP71, PDZD4, EGLN1P1,
PTK2, UPB1, IL22RA2, MGME1, SHC1P1, ADCYAP1, SIRPB1, HSP90AA2P, HOXB7, SIM1, IL7R, TCEAL3, TNFSF12-TNFSF13, TEX36, ANP32B, CFHR4, ITGA3, GPSM1, VASH2, TPBG, CDC20, RPL18AP16, CRAT, SYNC, UBL5,
DPM3, MGP, PLXDC1, RNF224, TUBBP6, HSPB1, DMRTA2, KCNIP1, MAPK7, RASSF9, MRC2, GRIN3B, ELF4, PSCA, EDNRA, MESP1, SLITRK4, SERPINE2, KIF26B, ACOT4, MAEA, HOXC6, PALM, MYEOV, TXNDC15,
VIM, IFIT1, IFI35, HNRNPA1P44, ABHD15, EPHA4, ADAMTS12, ZNF763, PTPRG, ZSCAN1, NDST1, TLE4, CDK15, HERC6, HDAC1P2, CXCL8, CAV1, PLD6, ARF6, FAT2, TSPAN5, MINK1, ATP6AP1, CELSR3, ZNF580,
BAP1, ZNRF4, NXT1, CCDC74B, RPL23AP97, CNTN4, MMP9, SCX, KLF7, HAND1, C1R, NUP62, ANKRD2, ZNF729, BCL9L, CEP170P1, YBX1P4, PITPNM1, TPI1P4, FAM187A, EEF1A1P1, GNA14, PSG6, PPIAP9, DMPK,
RPL14P5, FRMD4A, ATN1, RPS3AP54, CNN2P1, TEAD2, ENO1, DPY19L2, LCNL1, GGT7, PKIG, POU3F2, RPS20P25, HOXB8, ADCY5, ALDOAP1, HNRNPA1P72, CDKN2A, ARTN, SLC2A6, ITGB1P1, APBB1, CNTN5, FOXB2, FCRL6,
PSMC1P2, RPL7P11, PCDH8P1, CHST11, SOX18, IL1R1, PTCH1, CFAP46, SYCP2L, SYCE1L, FAP, CTF1, SYNGR1, GP1BB, ASS1P10, SOX11, COL1A1, MRGBP, OAS3, CCDC33, LMNA, CADM2, BEND5, UBBP5, SPOCK1,
SERTAD4, AOX1, ARMCX1, ZFHX4, SPATA31E1, PCDHA12, TTC21A, MEX3D, ST6GALNAC6, PRAMEF1, KIR2DL1, PSMD10P3, TMEM201, POPDC3, NLGN1, DHX58, POU4F3, TUBA1A, DGKI, ABCA10, YBX1P5, H1-10, UST, UBQLN4P1, TMEM40,
ZNF667, MB21D2, MTCL3, CBX1P3, RCN3, BRSK1, JUN, NFATC4, BAMBI, HOXB2, CDRT15P1, ARHGAP31, JOSD2, CCDC3, PLTP, COL23A1, ACTA2, RFLNA, SLC7A4, AIFM1, DDX43, GALNT10, CLTA, PGAM2, FRMD8,
IGFBP3, IGFN1, RPL10P3, DRAP1, ZNF404, AKT3, C1QTNF9B, ATP8B1, HNRNPAB, BCAP31P2, COL24A1, KLF16, PCOLCE2, SLC15A3, FOXB1, TRAF1, MNX1, QRFPR, FLT3LG, NDUFB6, BDKRB2, CHI3L2, MUC12, STRA6, OR7E11P,
MT-CO1, GSN, LAMTOR3P1, NIBAN1, MT-CO2, AKR1B1P2, NOS2P2, HELZ2, HDX, CNFN, RUSC2, HSPA9P1, TSPYL5, MAPK15, ZNF428, ADAM12, PLIN2, TM4SF1, TLE1P1, SLC25A52, HNRNPH1P2, GJC1, MFAP2, CCDC102A, RRAS,
HNRNPA3P1, CALY, BSG, HNRNPKP4, ALG1L14P, MTCO1P2, F8A3, GPR153, PHYHIPL, FBXL7, RELL2, CLXN, BRD3OS, KIRREL1, PSMA2P3, SNAP91, SPANXD, APOBEC3B, PFKFB3, GCM2, FTH1P20, SPCS2P4, FZD9, FADS2, VAV3,
PYGL, SATB1, PURG, PSMC1P4, ATP1B3, TBC1D3L, RPL23AP72, COX5BP2, CTSA, PADI3, HECW1, KIF17, ELP5, KCNK3, GSDMD, PLCL2, SAMD9, GOLGA8VP, TPGS1, CDK11B, ACHE, KCNJ4, PCDHB10, HSD11B1L, SLC7A1,
IQCJ-SCHIP1, AFAP1L2, FZD8, RTL8B, CYP26C1, TOPORSLP, CDC42EP4, DLGAP4, GAS1, LPAR6, MTCO3P13, NDUFB4P8, NME4, PLPPR3, GOLGA8DP, DNAAF11, PSG3, FAM131C, CDCA4, MYO1C, TRIM75, PMP22, MALL, SCD5, MFAP4,
PRRT3, SIRPB3P, CREB3L1, DSEL, TSEN34, ELFN2, GIT1, DENND2A, MARK1, ATP6V0E1, NCS1, CLCF1, ANKRD20A17P, LINGO2, RSPO2, CMKLR2, IFNB1, NR0B1, PARP14, MEIS3P1, ADAMTS7P1, NPM1P12, ACTB, ZNF730, ENY2,
MYOZ3, PCOTH, LAP3P2, SLC2A4RG, MCRIP1, ANKRD63, OMP, HTR1B, MYD88, IGFBP6, JADE2, CCN2, ZIC4, HTRA1, WWTR1, LRRC15, TMEM67, PTPRD, SGCG, HOXC10, SERPINE3, SHISAL1, TIGD5, TPX2, SLC25A28,
SOX15, CNN2P4, KRT14, MTCL1, ACTL8, DZIP1, OAS1, RPL19P11, UNC93B6, NOMO2, CEBPB, PARP12, MYPOP, IFI44, GYPC, MYO10, GRIN2D, OTX1, HMGA1P1, VGF, ZBTB4, GGN, KLF7P1, KIF5C, TIAM1,
MDGA1, TREX1, MVP, NGF, AURKA, UCP3, EBF1, NEURL2, INA, CFAP58, AHNAK2, PDE4B, OOEP, PPP1R8P1, ADAM11, SLC22A13, CTBP2P7, HNRNPCP8, HHIPL2, CICP18, ZNF362, ZDHHC1, PAPPA, FER1L4, FBXW10B,
PRELID1P1, TMEFF1, ETS1, P2RX6P, LIF, MRPS36P1, H2AZ1, ARPC4, RTEL1P1, PSAT1P1, OSMR, CACNA2D1, KCNIP3, LRRC3, CTHRC1, COL6A1, PLIN3, MMP16, SCRIB, CRIP1, RAB9B, NAT16, H2AB1, RIGI, TRIML2,
AMIGO1, DBNDD2, BCAR3, COL26A1, COLGALT1, DAPK3, PFN1P8, CMPK2, RABAC1, AGTR1, CCAR2, BOP1, CAMK4, NALF1, CD163L1, PCDHB2, AHDC1, OLFML2B, PAK3, KRT10, GLIS1, IRAK1, RAB29, AKR1B1, CD14,
POU4F2, COL4A2, WNT5A, PKM, SBSPON, GSTM1, LSM10, ZIC5, SAMD4A, RPL23AP48, SCAF1, SLCO3A1, PPDPF, NMUR2, CORO1A, IFNWP19, FOXC1, STBD1, LY6K, SPANXN1, MICAL3, LIPE, FNDC5, MPP4, NCOR2,
SREBF1, QPCTL, GMIP, FZD1, TPM2, HMGN2P24, RASL10B, SULT4A1, ZNF628, RBM24, MAP1LC3BP1, SHISA5, KCNH3, SNX30, MYO9B, RANGAP1, EHD2, CNTNAP1, CYP1B1, MYH9, HSP90AA1, PHF13, EVA1B, TNFRSF25, CCL27,
CARD19, TWF2, RAMP1, TAAR8, SCT, CITED4, KMT5AP1, ITGA4, THY1, LDHAL6B, LARP6, MMP11, RIBC2, RTL8A, RPL41P2, TM4SF18, CCBE1, NXN, BMPER, IL4I1, PHF23, NANOS2, CA7, RNGTTP1, HLA-G,
XYLT1, SLC6A16, MYO18A, BRINP1, IER5L, P3H2, TAF2, TNFRSF6B, COPZ2, PLSCR4, PKMP5, NAB2, SNX8, COL13A1, PTPRJ, UQCR11, MELK, TMEM43, ZNF71, CDH12P1, ZNF781, TRIM56, ZNF467, NKX3-2, PKN3,
ERICH1, HLA-C, ENOX1, NENFP2, SLC22A4, IPO8P1, LMF2, SNED1, HNRNPA1P67, PNMA6A, CPNE7, FAM219A, TRIM47, DAXX, PRRT2, SPRY4, RPL35P8, LPAR1, GOLGA6C, NEURL1B, SHARPIN, MARCKSL1, PSPC1P2, KLF17P2, MYLK2,
SNRPGP2, RTL1, BOK, TNFRSF1A, OTUD1, RIN1, GPS2P1, ISG15, CORT, RPL7P59, CDC42EP1, TRAPPC1, FBXO32, FGFR2, DNAJB4, SSC5D, PCDH8, SRRM3, HMGN1P3, ECE1, PLAU, ASF1B, TMEM160, ANKRD33B, LURAP1,
NAPA, PCDHB9, AMDHD1, MYOF, TTYH3, TMEM171, P3H1, CCDC85B, UAP1L1, ATP6V0CP1, ENG, KANK2, KLF14, HNRNPA3P14, CKS2, BAALC, ZFAND6P1, CENPB, PLSCR1, HMOX1, ELAVL2, SYT11, ENTREP3, POFUT1, PLPPR2,
ZNF503, ATOX1, MAN1B1, PTGER4, MTND2P11, DPYS, GIPC3, UBE2SP2, UPF3AP2, POU4F1, KCTD9P4, ADGRL2, WDR55, ACYP1, LRCH2, CUTA, ATP5MGP4, PHKG1P2, KIF20A, C1DP1, B3GALT6, COL19A1, CCL5, CDKN2D, ANKRD13B,
DOCK3, HNRNPA1P25, NKX2-5, HENMT1, NMRAL1, ASAP1, CDH12P4, CYS1, FOXL2, TLX2, UBALD1, MKI67P1, SLC6A10P, NAV3, ZCCHC18, SLC34A3, FSTL5, MAGED4, ALDH1B1, EIF5A, CD320, PCDHGC5, MSLNL, CFAP91, EVA1C,
BCL2L12, DMWD, NID1, THBS3, ODAD3, AUTS2, RHEBL1, SYT12, PDLIM5, RUSC1, POU5F1P3, B4GALNT4, SNX32, MAFB, PIANP, PNPLA3, SAMD9L, MMP24OS, TUBBP1, CCL2, EXT1, TNNT1, TMEM215, HFE, KIF24,
SUN1, MAP1LC3A, EPAS1, CNPY4, LAMP2, NTRK3, PLXDC2, HSP90AA5P, NLRP1, IKBKGP1, HCN1, KIRREL3, BRI3, AGGF1P3, SECTM1, SMIM21, DOCK10, IFI44L, GNB1, IRF1, KIF13A, NCAPG2, PCBP3, TRIP6, OR7E14P,
VSTM2L, ARPC1B, RPL39, PNMA8B, TAS2R10, STAC, CACNB3, PRAF2, DNPH1, FBN1, SEMA5B, RPL12P38, PCDHGB7, FOXG1, CH25H, LDHAP4, GPR176, PCLO, SOX13, LDHAP2, ZNF418, IL34, RNF2P1, MYH15, SERBP1P3,
IFI27, ITPRIPL1, ADAMTS2, CYC1, LINC00265-2P, GRIN2B, PNMA8A, NUS1P1, A4GNT, RIN2, WNT5B, HOXC5, ANK1, TRIP10, UCN, PRDM8, RPS7P14, HLA-B, TWIST1, KCNC1, ARHGAP10, GLRXP3, LRIG1, PLAAT1, PPIC,
NPR2, CCDC74A, RPL17P45, RPS29, KCNK2, SYNM, VNN1, SEZ6L2, MLPH, COL6A2, ADAR, SNX21, SGCA, ATP5MC1P4, TENT5B, MAD2L2, NKX6-1, PALM3, UBE2S, POSTN, HEG1, SUSD5, PLAUR, PNMA6B, DKK3,
CXCL2, PIGZ, ARHGAP23, CILK1, DNMBP, PRDX3P4, S1PR5, AMOTL2, TOR1B, SLC36A1, ACTG1P10, ANXA11, KCTD17, RAB7B, SLC10A3, PFN2, PRKCSH, IL2RA, KREMEN2, ADRA1B, TUFT1, GPC6, LGI4, GUCY1B2, DAB2IP,
LYG1, TMCC2, CACNA1C, GJA1, RPP25, BORCS6, LURAP1L, FGFR1, LRP1B, GLYATL2, CDH11, PTGDS, EFNB3, HCRTR2, SPATA31F1, TSHZ3, CHGA, SYDE1, IFIT5, LMTK3, LRRN1, MAB21L1, PLPP3, GRIN2A, NUAK2,
KRT18P27, FGF2, TNFRSF11B, NFASC, PLEKHA2, ZNF853, ACTG1P14, TRIM46, CCDC107, TFPT, KCND1, TMEM256-PLSCR3, CTSL, TSPY5P, CXCL3, PRKACA, DIO3, KCNF1, CAMK2N2, TNS3, DNER, GNAI2, GLDC, PCGF2, RPS2P48,
GDI1, CDRT15, ABR, GNG11, UAP1, RARG, EXOSC3P1, PSG8, EN1, RAMP2, PSG1, ST13P16, TDRD7, HNRNPA3P15, SSR4, PABIR2, HNRNPA1P28, YWHAZP6, CIC, RASL10A, PSMB8, ZNF727, CBX1P2, CDCP1, MS4A4E,
GPR3, DFFA, CCDC106, EEF1DP5, ACTG1P15, GLIPR1, CNIH2, ATP5F1CP1, CYYR1, SPANXC, SLAMF9, MAP3K12, PRKCA, IFIT3, TINAG, ADM, RPL15P20, FAM110B, FAM50A, PRLH, NDUFA5P12, SCD, TCIRG1, TSNAXIP1, SEMA4B,
LRFN4, SLC35F3, GRM2, CSPG4P13, FAM13C, JRK, NUTM2G, TBX20, GAS6, SPRY2, HAS2, TMEM64, MTCO2P22, CTSB, AZIN2, OSR2, TPRKBP1, MX1, SRGAP2, ADAT3, MCTP1, TIPE1, TAGLN, IL31RA, TBX18,
MTCL2, TMEFF2, ID3, RPS2P1, KIRREL2, ACTG1P12, IL17RC, GAPDHP67, TUBB3, DRC11, ZBTB18, STK10, CNRIP1, CHD5, RBBP4P1, EMP1, SLC1A6, ATP2B4, NTMT1, BRK1, SMPD4P2, CA12, UQCRBP1, PCDHA13, LRRC24,
PTGIS, PRR12, CDKN2C, RPL29P7, UBE2CP4, EGLN1, EMILIN2, HSF1, PSG5, SHB, SCRN1, DUSP5P1, SNX7, ADGRL1, CKLF, CHCHD10, MMP3, CEACAMP10, ZNF469, FLG, SIX2, SPTLC1P1, VKORC1, NR2F2, STC1,
FOSL2, ELANE, IGSF9, ERGIC3, CNN2, MZT2A, GAPDHP63, IFITM3, SLC35A4, AGAP2, ZNF883, HOXC13, CD99L2, DCTN3, JAK1, S100A2, CHRDL1, ZNF532, TMEM102, NDUFB10P1, TRPC6, LEMD1, CKS1BP3, PDLIM7, TUBB2BP1,
RXFP1, PLAC9, FOSL1, LASP1, METTL27, TDO2, CD37, NDUFA5P10, LAMB2, DOK6, PRKG1, C2CD4B, ZNF454, RPL9P25, SLIT3, PMVK, ATG7, SERPINB7, ACTN4P1, ELOVL4, SH3RF2, SNAPC2, COX6A1P2, PARP9, CACNB1,
NCAM1, TEK, R3HDM2P1, RHOBTB2, GAS2L1, ZNF879, HYLS1, NRP1, PPIAL4E, NRN1, OGFRL1, HOXB3, SNAP25, FAM43A, MYBL1, EEF1E1-BLOC1S5, KIF1C, EFR3B, THEM6, CNP, MAP10, CDK20, NEK2P4, ZNF316, ENO1P4,
FAM50B, TAPBP, PLCL1, GLI1, COMMD5, UBA52P6, NUCB1, RARB, KRT17P6, RAB27B, GUCY1A2, DENND3, HIGD1AP8, NPY, PCDHGA7, MBOAT7, SLC25A37, MCOLN1, FSD1, BAIAP2L2, HTATSF1P2, PARD6A, COL4A6, CTSK, FZD2,
RIN3, TMEM44, SMO, CHGB, CDH12P3, ZMYND10, KCNMA1, RSAD2, SLC39A1, EMP3, ZFYVE1, NUP210P3, GNG12, CHTF8P1, COX8C, MMP17, DRD2, PER3, NBPF7P, ADGRG1, ENDOG, PRUNE2, AMH, LAG3, TRIM16L,
TMEM151B, EYA4, PXDNL, RPL31P60, DLK2, DIRAS1, ZNF878, BASP1, PLPP4, DYRK3, IQCF2, PCDH20, GPAT4, COL1A2, ZFTRAF1, PRR16, SAMHD1, WT1, CD44, CCDC80, TENM2, ACTL10, DDIT4, ENO4, EEF1A2,
TRPC4, IRF3, UBTD1, NLGN2, TBPL2, NAV1, GTSE1, EEPD1, GJA5, UBALD2, IGSF23, ANGPTL4, PRAC2, LETM1P2, MTAP, UNC93B2, STK11, FLNA, HMGN2P20, HMG20B, PCDH17, TP53, FBXO10, ANKFY1, EVC2,
MFSD12, AGPAT2, ZNF725P, ZNF488, TENT5A, LRRC73, TNRC18, CBARP, PCDHGC3, GNG13, INKA1, PIP5KL1, RNF112, CBX6, SNX19P2, FUZ, ACOT1, HOXB6, RAB40AL, TRIM55, AURKAIP1, MAMSTR, TM2D2, SLC7A5P2, ADAMTSL1,
OGDHL, KCNH1, PPP4R4, ARHGEF33, SYT14, ACOT2, NPTX1, TMEM200B, MALT1, HMGN2P31, ADAMTS7, ROMO1, GEM, ZNF217, HOXC11, MAP1LC3B2, ID1, PSPHP1, TLR3, DNM1P47, SARM1, NAV2, ALX1, PDE7B, NRGN,
WFS1, CNN2P9, ADAMTS10, WDR82, PTGFR, LMO4, ZNF365, RIPPLY2, CARD10, SYNGAP1, SMIM17, PIK3R1, SIX3, DNLZ, MAP7D1, ETV1, ACTBP2, PSG9, CA4, CYBA, LDHAP3, SLFN11, PITX1, NFIC, CHRDL2,
ITGAM, DLG4, IRX5, NNMT, PRR9, DTX3L, LAMP1, GFRA1, FAM171A2, GALNT14, SGSM2, IFI6, SRP68P2, KIR2DL3, TRBV20OR9-2, PTMS, ARL5AP3

Gene list: BT549
